# hsa-miR-646

Organism: Homo sapiens
Source: Harmonizome dataset TargetScan Predicted Conserved microRNA Targets
Set type: microRNA
Association: target gene-microRNA associations predicted using conserved miRNA seed sequences
Measurement: association by computational motif search

microRNA 646. microRNAs (miRNAs) are short (20-24 nt) non-coding RNAs that are involved in post-transcriptional regulation of gene expression in multicellular organisms by affecting both the stability and translation of mRNAs. miRNAs are transcribed by RNA polymerase II as part of capped and polyadenylated primary transcripts (pri-miRNAs) that can be either protein-coding or non-coding. The primary transcript is cleaved by the Drosha ribonuclease III enzyme to produce an approximately 70-nt stem-loop precursor miRNA (pre-miRNA), which is further cleaved by the cytoplasmic Dicer ribonuclease to generate the mature miRNA and antisense miRNA star (miRNA*) products. The mature miRNA is incorporated into a RNA-induced silencing complex (RISC), which recognizes target mRNAs through imperfect base pairing with the miRNA and most commonly results in translational inhibition or destabilization of the target mRNA. The RefSeq represents the predicted microRNA stem-loop. [provided by RefSeq, Sep 2009] (NCBI Entrez Gene Database, 693231)

Genes (833):
CMPK1, NAA15, KANK1, IST1, DCAF17, TMCC1, G2E3, KPNA3, WSB1, KIF16B, TRIM36, ARMCX1, TUT1, HECTD1, SCRN1, SRSF10, SFXN1, TTC33, CDC27, KLHL2, KCNJ2, GAREM1, ACVR2A, FCHSD2, ITPRIPL2,
ACVR2B, PURA, BTF3, ZC3H6, ANLN, DCC, PI4K2B, LCA5, LHX1, GAN, WDR59, CMC4, PNRC2, SALL3, GLCE, SMURF2, TFPI2, PACRG, MOV10, OCRL, RTN4, DKC1, HNRNPA1, FOSL1, DNAJA2,
HNRNPA1L2, SPTLC3, ANOS1, TRIM37, THUMPD1, PPRC1, INTS6L, PRR11, CXCL10, PAM, PDCD4, JAZF1, SOX5, PARD6B, SLC11A2, VPS33B, KLK10, FSTL1, ARMC1, NFE2L1, NBEA, KCNQ5, ZNF697, PDAP1, ZNF462,
MACF1, ZNF236, FKRP, DENND4B, CCNYL1, TNRC6C, NKD1, GABARAPL1, MCC, TMEM245, NUP160, ZC3H11A, PRSS56, AP1S3, CRYBA1, LTBP1, KIF5B, PIGH, RGP1, PIF1, CCND2, TMEM248, ARHGEF10, ARSA, UFC1,
SOD2, VPS37C, TNPO1, PLPP3, DNAJC16, FAM199X, PCF11, ELOVL7, GTF2H1, KCNJ1, DENND6A, FBXO40, PON2, COL7A1, NPTN, FRY, MYCL, PIK3C2A, NR2E1, FHIP1A, SEC31B, FNDC8, KIAA0753, CCND3, USP15,
SPRYD3, FXR1, GPR6, C6orf136, AEBP2, ITGB8, VPS13D, TENM1, AKAP12, LUZP6, ELP5, DLC1, TPPP3, RABEP1, SEL1L, ALX1, GPR88, ZMYND11, PANK3, DYRK1A, MTMR10, GOLIM4, MORF4L1, FAM168A, C2orf72,
LPAR3, ANKS1A, LPP, AKAP6, KCMF1, PMP2, SSR1, ASAP1, E2F7, AHCYL2, KIF5A, CNOT6L, UBE2E1, DNER, RAF1, DTD2, SRD5A2, MTOR, TMEM167B, LCOR, FAM171A1, MTPN, MARCHF5, RNF111, PPARGC1B,
ROBO2, PPP4R3B, BPTF, UNKL, UNG, RAPGEF2, S1PR3, SMAP1, ATCAY, PRR3, PRUNE1, ACOT7, SREK1, NXPH1, RCE1, COPG2, TRERF1, IRS2, FBXO22, LATS2, TNFAIP3, PRKAB2, ELL2, PCMT1, DVL1,
GRM7, MGAT4A, KLHL13, UBE2R2, HSPG2, SECISBP2L, PAQR9, DIPK1A, ARHGAP5, TNS1, METAP2, TPCN2, BAG4, AOPEP, FYRD1, TBL1XR1, IGF1R, CDK6, ATRNL1, CD28, ABTB2, RNF183, MYT1L, PAN3, NUAK2,
LMAN1, CBX2, TMC7, ZNF706, PLAG1, CAMSAP2, AHCYL1, CHI3L1, CDS1, LARP1, SLC20A2, TRAK1, DCX, HOXD1, TTLL12, DCAF7, ZNF367, PEX13, CACHD1, FGF2, ATF7, ISCA2, ANKRD34A, ASH1L, KIF23,
CCNT2, GLG1, TAOK3, FGF7, ZC3H12D, SMG7, NABP1, KIF21B, SMIM43, GAPVD1, NCAPD2, SLC25A22, GNG2, ARRDC4, CDR2, PAFAH1B1, ATP2A1, N4BP1, CCNE1, SMAD7, RPS6KA6, KIF21A, ARMH3, LURAP1L, RUBCNL,
ARHGAP20, DNM1L, TNRC6B, LPIN2, PLEKHH2, GNG12, NEUROD1, PABIR1, BMPR1A, ELL3, SYDE2, PPP1R12A, KCNK10, PRDM4, CREB5, PALM2AKAP2, PTH, CAMTA1, OMG, ATP2B4, NEURL4, ZDHHC3, ZKSCAN8, XPO4, MTMR3,
PAPPA, AP1S2, LBH, KLHL3, SAMD12, TENM2, STAT3, KDSR, WNT3A, ZMYM2, CD2AP, GFPT1, ESRP1, ABHD10, C12orf76, CFAP45, MAPK1IP1L, DPYSL5, USP25, FNBP1L, RLIM, PLEKHM3, RYR3, NAPG, PIP4P2,
EFNB2, HSPE1-MOB4, RAB9B, NACC2, ATXN2, MOB4, PPARGC1A, NPAS3, CDK17, MAPK4, GALNT11, PAPOLG, HELZ, BRPF3, RGL1, ENTREP2, RCAN2, VPS25, ZNF622, SLC35G1, ERAL1, PLAGL1, ZBTB41, TMEM74B, SMURF1,
GALNTL6, ARL5B, CLDN12, MBNL2, SIK2, RAD9A, INPP5A, CHEK1, RICTOR, IKZF3, C1orf21, ZNF423, SPARC, FOXP2, INSR, DCLK1, EPHA7, CBX4, PDPK1, CCR7, HERPUD2, RIF1, PTPN1, SERAC1, SLC30A7,
ZZZ3, CSRNP2, CAB39, INSYN2A, AQP11, BIN1, CLSTN1, NFIB, WSCD1, OSCP1, SPICE1, CHD9, DESI1, CDC37L1, U2SURP, SOCS7, RREB1, LOXL4, WIPI2, FST, VEGFB, SALL1, DIPK2A, SLC2A3, SGK1,
GRM5, ZBTB39, TMBIM6, CCL22, SLC2A14, IRAK2, GBF1, FAM135A, VEGFA, STOX2, GSR, NEXMIF, ARPP19, MYLK, SEPTIN2, YTHDC1, SPSB1, ST8SIA3, SIPA1L2, DLG3, PIK3R1, GPR63, PPP1R12C, DHX33, MED26,
PER1, PJA2, SRPRA, ZNRF2, PPM1H, UBE4B, FBXO33, PALS1, BTG2, CDC14B, WEE1, MFAP3L, CANX, PPP1R11, C11orf42, MECOM, EYA1, PTPRR, CDCA4, ETV4, PRRC2C, ASB12, PDGFRA, TRIL, PISD,
BTRC, ALS2, RFESD, PARM1, ZHX3, CPEB3, RASGEF1B, STYX, TLE4, CACUL1, IHH, KPNA6, MAP1A, PCDH9, ZFHX4, DIXDC1, TMEM97, LRRK1, MKNK1, MTAP, NISCH, EIF4E, RECK, SLC5A3, CACNG4,
NEBL, CREBL2, NOS1, SNRK, DNAJA4, CPEB2, SLC24A3, CLYBL, KIF5C, ACTR2, SLC13A3, ADAMTS1, ZNF449, LYPLA2, TMEM109, YOD1, GLS2, TMEM123, ZNF652, GAL3ST3, HTR4, ARL5A, SOBP, SLC4A4, EEA1,
TMPRSS2, CBX5, MIER2, MYO5A, TTC28, PTGR3, REST, SCN5A, AKAP11, KMT2D, SENP1, PLPP1, CYBRD1, SOCS6, MAP2K1, DPYSL4, SATB2, KIF9, RNF138, IKBKB, TNFSF13B, SPAG7, CNTNAP1, TRABD2B, APP,
ZNF106, NSD2, FBXW7, FNDC3A, GANAB, CDC42SE2, WNT4, TSPYL2, GRK3, DENND4A, ADGRF2P, SYT3, ATG13, SSH1, PLEKHA1, SETD1B, MAP2K7, CREBRF, MIGA1, DAND5, DDX3X, KIF3B, DYRK1B, ZNF362, NRXN3,
ELMOD1, MINDY2, KRTAP4-4, MYB, OTUD3, FXR2, DCTN5, CNNM2, CASR, SRF, TET1, PAFAH1B2, CC2D1B, MAP4, ANKFY1, EYA3, PRKCG, CDK5R1, IPO7, HECTD4, SHISA6, SLC35E4, PIP4P1, CREBZF, KIF1C,
CBFA2T3, PWWP2B, ENAH, ERLIN2, SLC31A1, HOXC13, KMT2C, SPPL3, PPM1D, FLVCR2, GNAI3, BCL2L1, CYP26B1, MOB3B, USP2, ACSL4, PHACTR2, E2F3, ANAPC15, TLK1, BICDL1, CDS2, IGF1, RASSF1, SPTBN2,
MPPED2, WDR82, PNPLA6, SLC39A10, SLF2, G3BP2, TMEM170B, SEMA6D, TXLNA, PRKACA, ZDHHC17, SPRY4, CELSR1, SMAD4, TMEM143, EXTL3, TPM3, SKI, NUDCD3, SLC2A13, OXSR1, FSTL4, BCL2, SH3BGRL2, UBTD1,
ZPLD1, PHF13, AREL1, RIC8B, CREB1, MYRF, CAD, TRAF4, NYNRIN, AK4, PIGA, TMUB2, SLC35F6, ARFGAP2, SCAI, MAP4K2, STRN, RIPOR2, FAM110C, LMTK1, RNF24, PRP4K, RASAL1, SMG6, PTPN3,
ZNF618, CHAC1, ATPAF1, FHIP2B, PLEKHH1, SLC9A1, DCP1A, SESTD1, EPB41L4B, WTIP, CCDC6, ATP1B4, UBN2, CAPN6, DMTN, MNT, PPFIA3, ERF, SLC12A2, DCAF10, ANKRD52, TLL1, FNDC5, RANBP10, CCND1,
ZMAT3, NUFIP2, ADORA2A, NOVA1, CTNND1, ZBTB7B, PCDHA6, PCDHA7, PCDHA4, PCDHA5, PCDHA8, PCDHA13, PCDHA9, PCDHA12, KCTD2, PCDHA10, HYCC2, PCDHA11, PCDHAC2, MGA, PCDHA2, PCDHA3, PCDHAC1, PCDHA1, ANKRD13B,
PHF19, BCL7B, LDB3, MYBL1, LZTS2, PDE4A, MARK2, PRCD, RUNX1T1, WDTC1, RANGAP1, IRAG1, CLCN5, PPP2R5C, STAM2, FAM89B, SETD6, QKI, KCND1, UNC13A, STAMBP, RAP1GAP, CDC25A, BRSK2, NUP50,
RBFOX2, ZER1, NUDT8, CEP350, HMGA2, GGACT, HRH3, GK5, ZBTB46, NF1, ERBB4, NT5C2, FRMPD4, USP12, USP31, GATAD2B, EFNB1, MIB1, POU2F1, LUZP1, ARHGAP32, DENND1B, MOSMO, KCNE5, LRRC58,
RNF144B, GPAT4, RNF41, FOXK1, JADE2, SLC39A9, CYB561A3, FAM135B, CPEB4, SNTB2, TFCP2L1, SLC7A6, IFNLR1, SPRED1, CLASP2, IPO9, ZDHHC21, MAPK14, MGAT3, KIAA0232, APLN, TMEM178B, SRGAP3, URM1, EEF2K,
ONECUT2, CTDSPL, NAV1, GM2A, NMT1, SENP5, SHB, FHDC1, VAPB, ESRRG, ADGRL1, UHMK1, BAZ2A, SERINC5, TMUB1, TAOK1, TRIM66, CYB561D1, ZBTB8A, ZNF629, PSKH1, DHDDS, PGM2L1, CPM, NMNAT2,
CHTF8, AGO1, SEPSECS, UCK2, HIPK2, LOC100130705, TMEM121B, SYNPO2, CACNA1E, IFFO2, TMEM184B, NOL4L, CISD2, ZDHHC15, NEURL1B, IKZF2, RTL10, MMP16, SH3PXD2A, DLGAP2, MIDEAS, NEMP1, SRRM4, VAX1, ETS1,
NECTIN1, LZTS1, IRS1, RFT1, GNA12, LIF, IL17RD, SEPTIN3

Link: http://www.targetscan.org/cgi-bin/targetscan/vert_70/targetscan.cgi?mirg=hsa-miR-646
